GO term: positive regulation of non-canonical NF-kappaB signal transduction
Species: Mus musculus
Database: Gene Ontology annotations
Description: Any process that activates or increases the frequency, rate or extent of the non-canonical NF-kappaB cascade.
Identifier: GO:1901224
Synonyms: activation of non-canonical NF-KB signaling; activation of noncanonical NF-kappaB signaling; activation of noncanonical nuclear factor kappaB (NF-kappaB) pathway; positive regulation of NIK/NF-kappaB cascade; positive regulation of NIK/NF-kappaB signaling; positive regulation of non-canonical NF-KB signaling
Parent terms: is a regulation of non-canonical NF-kappaB signal transduction; is a positive regulation of intracellular signal transduction
Regulates: positively regulates non-canonical NF-kappaB signal transduction
Aspect: biological process
Evidence codes: IBA biological aspect of ancestor; IDA direct assay; IEA electronic annotation; IMP mutant phenotype; ISO sequence orthology; ISS sequence or structural similarity

Genes annotated directly (33):
- Hmgb1 (high mobility group box 1): involved in, IDA PMID:16267105
- Edar (ectodysplasin-A receptor): acts upstream of or within, IDA PMID:12629675
- Cd86 (CD86 antigen): involved in, IDA PMID:23241883
- Calr (calreticulin): acts upstream of or within, IMP PMID:24998604
- Phb1 (prohibitin 1): involved in, IDA PMID:23241883; IEA
- Edn1 (endothelin 1): involved in, ISO; IEA
- Sharpin (SHANK-associated RH domain interacting protein): involved in, IBA
- Trim55 (tripartite motif-containing 55): acts upstream of or within, ISO | involved in, IEA; ISO
- Eif2ak2 (eukaryotic translation initiation factor 2-alpha kinase 2): involved in, IMP PMID:20038207
- Sash1 (SAM and SH3 domain containing 1): acts upstream of or within, ISO PMID:23776175 | involved in, IBA
- Lrrc19 (leucine rich repeat containing 19): acts upstream of or within, IDA PMID:19679103; ISO PMID:19679103 | involved in, IBA; IEA
- Il18r1 (interleukin 18 receptor 1): involved in, IMP (positively regulates non-canonical NF-kappaB signal transduction) PMID:10227969
- Ddx3x (DEAD box helicase 3, X-linked): involved in, ISS; ISO
- Il18 (interleukin 18): involved in, IDA (positively regulates non-canonical NF-kappaB signal transduction) PMID:10227969
- Eda (ectodysplasin-A): acts upstream of or within, IDA PMID:12629675
- Ifi35 (interferon-induced protein 35): involved in, IMP PMID:29038465
- Havcr2 (hepatitis A virus cellular receptor 2): involved in, IDA PMID:18006747
- Ripk1 (receptor (TNFRSF)-interacting serine-threonine kinase 1): involved in, ISO; IEA
- Rc3h1 (RING CCCH (C3H) domains 1): acts upstream of or within, IDA (occurs in T cell) PMID:23583643 | involved in, IEA
- Nod2 (nucleotide-binding oligomerization domain containing 2): involved in, IMP (occurs in macrophage; positively regulates non-canonical NF-kappaB signal transduction) PMID:22033934; ISO
- Trim21 (tripartite motif-containing 21): acts upstream of or within, ISO | involved in, ISO
- Trem2 (triggering receptor expressed on myeloid cells 2): involved in, IMP PMID:28592261
- Rbck1 (RanBP-type and C3HC4-type zinc finger containing 1): involved in, IMP PMID:19136968; IBA
- Phb2 (prohibitin 2): involved in, IDA PMID:23241883; IEA
- Ccl19 (C-C motif chemokine ligand 19): involved in, ISS; ISO
- Tnf (tumor necrosis factor): acts upstream of or within, ISO | involved in, IMP PMID:21689636; IEA; ISO
- Ago1 (argonaute RISC catalytic subunit 1): involved in, IMP (part of cellular response to virus) PMID:26764146
- Trip6 (thyroid hormone receptor interactor 6): involved in, ISS; IBA; IEA; ISO
- Grem1 (gremlin 1, DAN family BMP antagonist): acts upstream of or within, IDA PMID:18505784
- Ago3 (argonaute RISC catalytic subunit 3): involved in, IMP (part of cellular response to virus) PMID:26764146
- Laptm5 (lysosomal-associated protein transmembrane 5): involved in, IMP (happens during toll-like receptor 4 signaling pathway; occurs in macrophage) PMID:22733818
- C1qtnf4 (C1q and tumor necrosis factor related protein 4): involved in, IBA; IEA; ISO
- Rc3h2 (ring finger and CCCH-type zinc finger domains 2): acts upstream of or within, IDA (occurs in T cell) PMID:23583643 | involved in, IEA

Genes annotated directly: involved in, ISO (16):
- Actn4 (actinin alpha 4)
- Ank3 (ankyrin 3, epithelial)
- App (amyloid beta precursor protein)
- Crebbp (CREB binding protein)
- Edaradd (EDAR associated via death domain)
- Glrx (glutaredoxin)
- Nlrp3 (NLR family, pyrin domain containing 3)
- Nr3c2 (nuclear receptor subfamily 3, group C, member 2)
- Ptp4a3 (protein tyrosine phosphatase 4a3)
- Rela (Rela proto-oncogene, NFKB subunit)
- Rtkn2 (rhotekin 2)
- Smpd3 (sphingomyelin phosphodiesterase 3, neutral)
- Terf2ip (telomeric repeat binding factor 2, interacting protein)
- Trim44 (tripartite motif-containing 44)
- Trim56 (tripartite motif-containing 56)
- Uxt (ubiquitously expressed prefoldin like chaperone)

Genes annotated directly: involved in, IEA; ISO (13):
Map3k7, Trim26, Vcp, Tnfrsf11a, Tnfsf11, Ager, Nlrp12, Rps3, Pdcd4, Il1b, Nod1, Pycard, Adissp

Genes annotated directly: involved in, ISS; IEA; ISO (4):
Sphk1 Nmi Tnfsf14 Tcim
